microRNA set: MDA-5 signaling pathway
Species: Homo sapiens
Database: miEAA, miRPathDB GO Biological process mature

microRNAs (1):
hsa-miR-29b-3p
